# regulation of cell growth by extracellular stimulus

Organism: Bos taurus
Source: Gene Ontology annotations
Aspect: biological process
Evidence codes: IEA electronic annotation

Any process in which external signals modulate the frequency, rate or extent of cell growth, the irreversible increase in size of a cell over time.

Genes annotated directly (1):
- KIF26A (kinesin family member 26A): involved in, IEA

Identifier: GO:0001560
Synonyms: interpretation of external signals that regulate cell growth; regulation of cell growth by detection of exogenous stimulus; regulation of cell growth by sensing of exogenous stimulus; regulation of growth by exogenous signal; regulation of growth by exogenous stimuli; regulation of growth by exogenous stimulus
Parent terms: is a regulation of cell growth; part of cellular response to stimulus
